# negative regulation of RNA splicing

Organism: Homo sapiens
Source: Harmonizome dataset GO Biological Process Annotations 2025
Set type: biological process
Association: gene-biological process associations from curated gene annotations
Measurement: association by literature curation

Any process that stops, prevents, or reduces the frequency, rate or extent of RNA splicing. (Gene Ontology, GO_0033119)

Genes (21):
RPS13, TMBIM6, SAP18, SRSF10, U2AF2, RPS26, C1QBP, PTBP3, PTBP2, PTBP1, SRSF9, SRSF7, SRSF4, SRSF12, SRSF6, RNPS1, RBMX, SFSWAP, ACIN1, PCBP4, RBM20

Link: http://amigo.geneontology.org/amigo/term/GO:0033119
